# Neuronal progenitor cell, Brain

Organism: Homo sapiens
Source: CellMarker 2.0
Tissue: Brain
Condition: normal

Marker genes (5):
- TOP2A (DNA topoisomerase II alpha): experiment (PMID 32961131)
- PAX6 (paired box 6): experiment (PMID 32961131)
- DLX6-AS1 (DLX6 antisense RNA 1): experiment (PMID 34059796)
- ASCL1 (achaete-scute family bHLH transcription factor 1): experiment (PMID 34059796)
- GMNN (geminin DNA replication inhibitor): experiment (PMID 32961131)

Papers: Single-Cell Analyses Identify Brain Mural Cells Expressing CD19 as Potential Off-Tumor Targets for CAR-T Immunotherapies. Cell 2020 (PMID 32961131) | Reduced adult neurogenesis is associated with increased macrophages in the subependymal zone in schizophrenia. Molecular psychiatry 2021 (PMID 34059796)
